Organism: Mus musculus
Source: miEAA, GO Annotations indirect mature

microRNAs (1):
- mmu-miR-181b-5p

microRNA set: regulation of heme biosynthetic process (GO:0070453)
